Organism: Gallus gallus
Source: Gene Ontology annotations
Aspect: molecular function
Evidence codes: IEA electronic annotation; ISS sequence or structural similarity

Genes annotated directly (3):
- KDM2A (lysine (K)-specific demethylase 2A): enables, IEA
- KDM2B (lysine demethylase 2B): enables, IEA
- RIOX1 (ribosomal oxygenase 1): enables, IEA; ISS

GO term: histone H3K36me/H3K36me2 demethylase activity
Catalysis of the removal of a methyl group from a di- or a monomethyl-lysine residue at position 36 of the histone H3 protein. This is a dioxygenase reaction that is dependent on Fe(II) and 2-oxoglutarate.
Identifier: GO:0140680
Synonyms: histone H3-di/monomethyl-lysine-36 demethylase activity
Parent terms: is a histone H3K36 demethylase activity
